NMT2 (Homo sapiens): relations recorded in MSigDB transcription factor motif sets

NMT2 has its expression controlled by NFIL3; RORA; TCF3.